# oligosaccharyltransferase complex binding

Organism: Bos taurus
Source: Gene Ontology annotations
Aspect: molecular function
Evidence codes: IBA biological aspect of ancestor; ISS sequence or structural similarity

Binding to an oligosaccharyltransferase complex.

Genes annotated directly (2):
- TMEM258 (transmembrane protein 258): enables, IBA
- TUSC3 (tumor suppressor candidate 3): enables, ISS

Identifier: GO:0062062
Parent terms: is a protein-containing complex binding
